Organism: Homo sapiens
Source: Harmonizome
Gene-disease associations curated from genetic association studies

arthritis; arthritis, rheumatoid; cardiovascular diseases: HLA-DRB1, PTPN22
  disease cluster belonging to disease group cardiovascular (Genetic Association Database)
brain injuries; hypopituitarism: APOE
  disease cluster belonging to disease group neurological (Genetic Association Database)
antipsychotic agent-induced weight gain: HTR2C
  disease cluster belonging to disease group metabolic (Genetic Association Database)
hypercholesterolemia coronary artery disease: APOB
  disease cluster belonging to disease group cardiovascular (Genetic Association Database)
intervertebral disk displacement; recurrence: COL9A2
  disease cluster belonging to disease group unknown (Genetic Association Database)
acute anterior uveitis: HLA-B
  disease cluster belonging to disease group immune (Genetic Association Database)
diabetes mellitus, type 2; fatty liver; metabolic syndrome x: PNPLA3
  disease cluster belonging to disease group metabolic (Genetic Association Database)
alcohol-related polyneuropathy; alcoholic neuropathy: ALDH2
  disease cluster belonging to disease group chemdependency (Genetic Association Database)
hepatitis c, chronic; multiple sclerosis: IFNAR1, IFNAR2, IRF1, STAT1, STAT2
  disease cluster belonging to disease group infection (Genetic Association Database)
coronary stenosis; diabetes mellitus type ii; diabetes mellitus, type 2: MMP3
  disease cluster belonging to disease group cardiovascular (Genetic Association Database)
coronary disease; hyperlipoproteinemia type ii; inflammation: ALOX5AP
  disease cluster belonging to disease group cardiovascular (Genetic Association Database)
adenocarcinoma; chromosome deletion; lung neoplasms; neoplasm of lung: EGFR
  disease cluster belonging to disease group cancer (Genetic Association Database)
neuropathy, small fiber: HLA-A, HLA-B, HLA-DQB1, HLA-DRB1
  disease cluster belonging to disease group neurological (Genetic Association Database)
cirrhosis, biliary primary; liver disease: VDR
  disease cluster belonging to disease group other (Genetic Association Database)
cholesterol; cholesterol, hdl; triglycerides; cholesterol, ldl; hypertension; glucose: SELE
  disease cluster belonging to disease group metabolic (Genetic Association Database)
high-density lipoprotein cholesterol level.: HNF1A
  disease cluster belonging to disease group metabolic (Genetic Association Database)
crohn disease; crohn's disease; disease susceptibility: DMBT1
  disease cluster belonging to disease group immune (Genetic Association Database)
black vs red hair color: EXOC2, HERC2, IRF4, MC1R, OCA2, SLC45A2
  disease cluster belonging to disease group other (Genetic Association Database)
mamographic density: AKR1C4, COMT, CYP1B1, UGT1A
  disease cluster belonging to disease group other (Genetic Association Database)
juvenile myoclonic epilepsy: BRD2, KCNQ3
  A adolescence-adult electroclinical syndrome that is characterized by brief, involuntary twitching of a muscle or a group of muscles (myoclonus) early in the morning with onset between 12 and 18 years. (Human Disease Ontology, DOID_4890)
myocardial infarct; cardiac death: ADRA2B
  disease cluster belonging to disease group cardiovascular (Genetic Association Database)
cerebral hemorrhage; cerebral hemorrhages; hypertension: APOE
  disease cluster belonging to disease group cardiovascular (Genetic Association Database)
puberty onset: CYP17A1, CYP1A2, CYP1B1, CYP3A4, CYP3A5
  disease cluster belonging to disease group developmental (Genetic Association Database)
reduced early insulin response to oral glucose: GCK
  disease cluster belonging to disease group other (Genetic Association Database)
drug-induced liver injury; gastrointestinal diseases; psoriasis: ATIC, FPGS, GGH, MTHFR
  disease cluster belonging to disease group unknown (Genetic Association Database)
cystic fibrosis; ileus; liver diseases: CFTR, HFE
  disease cluster belonging to disease group other (Genetic Association Database)
end stage liver disease; liver failure: CYP2C19
  disease cluster belonging to disease group unknown (Genetic Association Database)
plasma chemerin levels: EDIL3, OR10J1, OR10J3, PI16, PTCH1, TRHDE
  disease cluster belonging to disease group cardiovascular (Genetic Association Database)
myocardial infarct; brain infarction: GP6
  disease cluster belonging to disease group cardiovascular (Genetic Association Database)
blood coagulation factor inhibitors: DNAJC6, ELMO1, FRMD6, MYH7B, PROCR
  disease cluster belonging to disease group hematological (Genetic Association Database)

Collection: GAD Gene-Disease Associations
